trpa1
Homo sapiens, Harmonizome dataset GeneRIF Biological Term Annotations

transient receptor potential cation channel, subfamily A, member 1. The structure of the protein encoded by this gene is highly related to both the protein ankyrin and transmembrane proteins. The specific function of this protein has not yet been determined; however, studies indicate the function may involve a role in signal transduction and growth control. [provided by RefSeq, Jul 2008] (NCBI Entrez Gene Database, 8989)

Set type: biological term
Association: gene-biological term associations from literature-supported statements describing functions of genes
Measurement: association by literature curation

Genes (10):
- F2RL1 (F2R like trypsin receptor 1)
- CYLD (CYLD lysine 63 deubiquitinase)
- ANXA2 (annexin A2)
- TRPM8 (transient receptor potential cation channel subfamily M member 8)
- TRPV1 (transient receptor potential cation channel subfamily V member 1)
- HIF1A (hypoxia inducible factor 1 subunit alpha)
- MUC5B (mucin 5B, oligomeric mucus/gel-forming)
- STIM1 (stromal interaction molecule 1)
- TRPM5 (transient receptor potential cation channel subfamily M member 5)
- TRPA1 (transient receptor potential cation channel subfamily A member 1)
